Organism: Gallus gallus
Source: Gene Ontology annotations
Aspect: biological process
Evidence codes: IEA electronic annotation; ISS sequence or structural similarity

Genes annotated directly (4):
- CLP1 (cleavage and polyadenylation factor I subunit 1): involved in, ISS; IEA
- KIF14 (kinesin family member 14): involved in, IEA
- NEUROD2 (neuronal differentiation 2): involved in, IEA
- NAV2 (neuron navigator 2): involved in, IEA

Further genes annotated to more specific terms (17):
- FAIM2 (Fas apoptotic inhibitory molecule 2)
- DLL1 (delta like canonical Notch ligand 1)
- UQCRQ (ubiquinol-cytochrome c reductase complex III subunit VII)
- OPHN1 (oligophrenin 1)
- WHRN (whirlin)
- SEZ6L (seizure related 6 homolog like)
- TRNP1 (TMF1-regulated nuclear protein 1)
- CBLN1 (cerebellin 1 precursor)
- CEND1 (cell cycle exit and neuronal differentiation 1)
- FOXP2 (forkhead box P2)
- GRID2 (glutamate ionotropic receptor delta type subunit 2)
- LHX1 (LIM homeobox 1)
- ZNF365 (zinc finger protein 365)
- AGTPBP1 (ATP/GTP binding protein 1)
- PROX1 (prospero homeobox 1)
- HSPA5 (heat shock 70kDa protein 5 (glucose-regulated protein, 78kDa))
- TTBK2 (tau tubulin kinase 2)

GO term: cerebellar cortex development
The process whose specific outcome is the progression of the cerebellar cortex over time, from its formation to the mature structure. The cerebellar cortex is a thin mantle of gray matter that covers the surface of each cerebral hemisphere. It has a characteristic morphology with convolutions (gyri) and crevices (sulci) that have specific functions. Six layers of nerve cells and the nerve pathways that connect them comprise the cerebellar cortex. Together, these regions are responsible for the processes of conscious thought, perception, emotion and memory as well as advanced motor function.
Identifier: GO:0021695
Parent terms: is a animal gross anatomical part developmental process; part of cerebellum development
Child terms with annotated genes: cerebellar molecular layer development (2); cerebellar Purkinje cell layer development (11); cerebellar granular layer development (8); cerebellar cortex morphogenesis (14); cerebellar cortex maturation (1)
